Structure: enamel epithelium
Species: Mus musculus
Database: Alliance of Genome Resources curated wild-type expression
Identifier: EMAPA:38084
Parent terms: part of enamel organ
Child terms with annotated genes: inner enamel epithelium (170); outer enamel epithelium (108)
Aspect: anatomical structure

Genes expressed here (26):
- Mtnr1b (melatonin receptor 1B): (TS28, immunohistochemistry) PMID:27494172; (TS27, immunohistochemistry) PMID:27494172
- Dgkq (diacylglycerol kinase, theta): (TS26, immunohistochemistry) PMID:24079595
- Sp7 (Sp7 transcription factor 7): (TS24, RNA in situ) PMID:19783797
- Runx2 (runt related transcription factor 2): (TS24, RNA in situ) PMID:19783797; (TS26, RNA in situ) PMID:19783797
- Amelx (amelogenin, X-linked): (TS28, immunohistochemistry) PMID:27494172; (TS27, immunohistochemistry) PMID:27494172
- Pdgfa (platelet derived growth factor, alpha): (TS21, immunohistochemistry) PMID:7649812; (TS23, immunohistochemistry) PMID:7649812
- Pgk1 (phosphoglycerate kinase 1): (TS26, RNA in situ) PMID:18228199
- Dspp (dentin sialophosphoprotein): (TS24, RNA in situ) PMID:19783797; (TS28, RNA in situ) PMID:19783797; 1 more
- Itgb5 (integrin beta 5): (TS22, RNA in situ) PMID:7848840
- Tff3 (trefoil factor 3, intestinal): (TS26, immunohistochemistry) PMID:28485250
- Nsd2 (nuclear receptor binding SET domain protein 2): (TS22, immunohistochemistry) PMID:25677622
- Fgf4 (fibroblast growth factor 4): (TS27, immunohistochemistry) PMID:28806497
- Mtnr1a (melatonin receptor 1A): (TS28, immunohistochemistry) PMID:27494172; (TS27, immunohistochemistry) PMID:27494172
- Chrd (chordin): (TS25, RNA in situ) PMID:22302143
- Dcn (decorin): (TS23, immunohistochemistry) PMID:22355375
- Casp12 (caspase 12): (TS28, immunohistochemistry) PMID:33178702; (TS26, immunohistochemistry) PMID:33178702; 1 more
- Adcy3 (adenylate cyclase 3): (TS23, immunohistochemistry) PMID:28122017; (TS22, immunohistochemistry) PMID:28122017; 1 more
- Cdh1 (cadherin 1): (TS24, immunohistochemistry) PMID:30504223; (TS27, immunohistochemistry) PMID:30504223
- Klf10 (Kruppel-like transcription factor 10): (TS28, immunohistochemistry) PMID:26310138
- Bcl11b (B cell leukemia/lymphoma 11B): (TS24, immunohistochemistry) PMID:22629441; (TS26, immunohistochemistry) PMID:22629441; 1 more
- Frg1 (FSHD region gene 1): (TS28, immunohistochemistry) PMID:27234941
- Krt14 (keratin 14): (TS24, immunohistochemistry) PMID:11669375; (TS26, immunohistochemistry) PMID:11669375
- Dst (dystonin): (TS26, immunohistochemistry) PMID:9615388
- Pdgfra (platelet derived growth factor receptor, alpha polypeptide): (TS21, immunohistochemistry) PMID:7649812
- Grem1 (gremlin 1, DAN family BMP antagonist): (TS25, RNA in situ) PMID:22302143
- Cdh2 (cadherin 2): (TS24, immunohistochemistry) PMID:30504223

Further genes annotated to more specific terms (171):
Alpl, Ambn, Arnt, Ascl5, Atf1, Atf6, Atoh1, Axin2, Barx2, Becn1, Bmp2, Bmp4, Bmpr1a, Bmpr1b, Bmpr2, Bsg, Cav1, Ccn2, Cdc42, Cdh3, Cdk6, Cemip2, Cldn1, Cldn10, Cpne7,
Ctnnb1, Dact2, Dkk3, Dlx2, Dlx3, Dlx5, Dnaja1, Dpysl4, Dsc3, Dsg1a, Dsg2, Eda, Edar, Egfr, Egr1, Eif2ak3, Enam, Epas1, Erbb2, Ercc3, Ern1, Evc2, Fgf9, Fgfbp1, Fhl2,
Fosb, Foxi3, Foxj1, Fst, Gapdh, Gja1, Gnrh1, Gtf2ird1, Has3, Hey1, Hey2, Hif1a, Hmga2, Homer1, Homer2, Homer3, Hr, Hsp90aa1, Hspa8, Hspg2, Id1, Id3, Irf6, Irx1, Itga2,
Itga6, Itgav, Itgb1, Itgb4, Itm2a, Jag2, Jup, Kdf1, Kmt2d, Krt5, Lama3, Lamb3, Lamc2, Larp1, Lef1, Lfng, Lin28a, Lin28b, Maged1, Map1lc3a, Map2k1, Mapk1, Mapk3, Mdk, Mir711,
Mki67, Msx2, mt-Atp6, Mycn, Myh10, Ncam1, Nectin1, Nectin2, Nell1, Nfkbia, Ngfr, Nog, Notch2, Npnt, Nrp2, Orai1, Orai2, Pcna, Pdlim7, Pitx1, Pitx2, Plxna1, Plxnb1, Plxnb2, Pou5f1,
Ptn, Rapgef5, Robo1, Robo2, Rpl21, Rps6ka1, Rps6ka2, Rps6ka3, Rps6ka6, Sack1h, Scube3, Sdc4, Sema3a, Set, Shh, Six1, Smad2, Smad3, Sostdc1, Sox11, Sox2, Sox4, Sox8, Sox9, Sp6,
Sulf1, Sulf2, Tbx1, Tead1, Tfap2a, Tgfb1, Tmsb4x, Tnfrsf19, Tor1aip2, Vwde, Wnt10a, Wnt10b, Wnt3a, Wnt4, Wnt6, Wnt7a, Wtap, Wwtr1, Xbp1, Yap1, Zfp354c
